GO term: positive regulation of TRAIL production
Species: Macaca mulatta
Database: Gene Ontology annotations
Description: Any process that activates or increases the frequency, rate, or extent of TRAIL production.
Identifier: GO:0032759
Synonyms: up regulation of TRAIL production; up-regulation of TRAIL production; upregulation of TRAIL production
Parent terms: is a regulation of TRAIL production; is a positive regulation of tumor necrosis factor superfamily cytokine production
Regulates: positively regulates TRAIL production
Aspect: biological process
Evidence codes: IEA electronic annotation

Genes annotated directly (2):
- MAMU-E (major histocompatibility complex, class I, E): involved in, IEA
- TNFRSF8 (TNF receptor superfamily member 8): involved in, IEA
